Serratia sp. E-15: curated Gene Ontology annotations
Source: UniProt-GOA
Evidence codes: IMP mutant phenotype

proteolysis (biological process, GO:0006508)
- P07268 (Serralysin): involved in, IMP PMID:26453184
